Organism: Mus musculus
Source: Alliance of Genome Resources curated wild-type expression (part 5 of 5)
Aspect: anatomical structure

Genes expressed here, continued:
- Slc6a5: (TS28, knock-in reporter) PMID:24194600
- Slc6a8: (TS22, RNA in situ) PMID:14681479
- Slc6a9: (TS28, RT-PCR)
- Slc75a1: (TS28, knock-in reporter) PMID:24194600
- Slc8a1: (TS22, RNA in situ) PMID:14681479
- Slc8a3: (TS28, knock-in reporter) PMID:24194600
- Slc9a8 (solute carrier family 9 (sodium/hydrogen exchanger), member 8): (TS22, RNA in situ) PMID:14681479
- Slc9b2: (TS28, knock-in reporter) PMID:24194600
- Slc9d1: (TS28, knock-in reporter) PMID:24194600
- Slitrk6 (SLIT and NTRK-like family, member 6): (TS20, RNA in situ) PMID:14643680; (TS19, RNA in situ) PMID:14643680; 1 more
- Slk: (TS23, RNA in situ) PMID:21267068
- Smad2: (TS17, immunohistochemistry) PMID:12799085; (TS20, immunohistochemistry) PMID:12799085
- Smad3: (TS23, RNA in situ) PMID:21267068
- Smagp (small cell adhesion glycoprotein): (TS28, knock-in reporter) PMID:24194600
- Smarca4: (TS23, RNA in situ) PMID:21267068; (TS22, RNA in situ) PMID:14681479
- Smarcd2: (TS28, knock-in reporter) PMID:24194600
- Smc2: (TS22, RNA in situ) PMID:14681479; (TS28, RT-PCR)
- Smc3 (structural maintenance of chromosomes 3): (TS22, RNA in situ) PMID:14681479
- Smc4: (TS22, RNA in situ) PMID:14681479
- Smim11: (TS28, knock-in reporter) PMID:24194600; (TS22, RNA in situ) PMID:14681479
- Smim8: (TS28, knock-in reporter) PMID:24194600
- Smoc2: (TS28, knock-in reporter) PMID:24194600
- Smpd2: (TS22, RNA in situ) PMID:14681479
- Smtn: (TS23, RNA in situ) PMID:21267068
- Smurf1: (TS28, knock-in reporter) PMID:24194600
- Smurf2 (SMAD specific E3 ubiquitin protein ligase 2): (TS28, knock-in reporter) PMID:24194600
- Snai2: (TS28, knock-in reporter) PMID:24194600
- Snapc1: (TS28, knock-in reporter) PMID:24194600
- Snapin: (TS28, knock-in reporter) PMID:24194600
- Snrpa1: (TS23, RNA in situ) PMID:21267068
- Sntg2: (TS23, RNA in situ) PMID:21267068
- Snw1: (TS22, RNA in situ) PMID:14681479
- Snx15: (TS28, knock-in reporter) PMID:24194600
- Snx18: (TS28, knock-in reporter) PMID:24194600
- Snx22: (TS28, knock-in reporter) PMID:24194600
- Snx27: (TS28, knock-in reporter) PMID:24194600
- Snx3: (TS28, knock-in reporter) PMID:24194600
- Snx31: (TS23, RNA in situ) PMID:21267068
- Snx5: (TS23, RNA in situ) PMID:21267068
- Socs1: (TS28, knock-in reporter) PMID:24194600
- Sod1: (TS22, RNA in situ) PMID:14681479
- Son (Son DNA binding protein): (TS22, RNA in situ) PMID:14681479
- Sorbs1: (TS23, RNA in situ) PMID:21267068
- Sorl1: (TS28, knock-in reporter) PMID:24194600
- Sort1: (TS28, knock-in reporter) PMID:24194600
- Sostdc1: (TS23, RNA in situ) PMID:21267068; (TS28, knock-in reporter) PMID:24194600
- Sox10: (TS23, RNA in situ) PMID:21267068
- Sox11: (TS28, RT-PCR); (TS22, RNA in situ) PMID:14681479
- Sox15: (TS28, RT-PCR)
- Sox2: (TS28, RT-PCR); (TS19, knock-in reporter) PMID:29432416; 5 more
- Sox4: (TS22, RNA in situ) PMID:14681479; (TS23, RNA in situ) PMID:21267068; 1 more
- Sox5: (TS22, RNA in situ) PMID:14681479
- Sox6: (TS28, RT-PCR)
- Sox7: (TS28, RT-PCR)
- Sox8 (SRY (sex determining region Y)-box 8): (TS28, RT-PCR); (TS23, RNA in situ) PMID:21267068
- Sox9: (TS28, RT-PCR); (TS22, RNA in situ) PMID:14681479
- Spag1: (TS28, northern) PMID:10527845
- Spag5: (TS22, RNA in situ) PMID:14681479
- Spast: (TS22, RNA in situ) PMID:14681479; (TS28, knock-in reporter) PMID:24194600
- Spata2: (TS28, knock-in reporter) PMID:24194600
- Spata6: (TS28, knock-in reporter) PMID:24194600
- Spats2l: (TS23, RNA in situ) PMID:21267068
- Spcs1: (TS22, RNA in situ) PMID:14681479
- Spcs2: (TS22, RNA in situ) PMID:14681479
- Spef1: (TS28, knock-in reporter) PMID:24194600
- Sphk2 (sphingosine kinase 2): (TS22, RNA in situ) PMID:14681479
- Spi1: (TS22, RNA in situ) PMID:14681479
- Spin1: (TS28, knock-in reporter) PMID:24194600
- Spint1: (TS28, RT-PCR) PMID:20152175
- Spint2 (serine protease inhibitor, Kunitz type 2): (TS28, RT-PCR) PMID:20152175
- Spred2: (TS19, knock-in reporter) PMID:20882678; (TS17, knock-in reporter) PMID:20882678
- Sprr1b: (TS28, knock-in reporter) PMID:24194600
- Sprr3: (TS28, knock-in reporter) PMID:24194600
- Sptbn2 (spectrin beta, non-erythrocytic 2): (TS28, knock-in reporter) PMID:24194600
- Sptlc2: (TS22, RNA in situ) PMID:14681479
- Sptlc3: (TS22, RNA in situ) PMID:14681479; (TS23, RNA in situ) PMID:21267068
- Sptssb: (TS28, knock-in reporter) PMID:24194600
- Spx: (TS26, RNA in situ) PMID:17284679
- Sqle (squalene epoxidase): (TS28, RT-PCR)
- Sqstm1: (TS28, RT-PCR)
- Src: (TS28, RT-PCR)
- Srcin1: (TS28, knock-in reporter) PMID:24194600
- Srd5a3: (TS28, knock-in reporter) PMID:24194600
- Srebf1: (TS22, RNA in situ) PMID:14681479
- Srgap3: (TS22, RNA in situ) PMID:14681479
- Srms: (TS28, RT-PCR)
- Srp9: (TS28, knock-in reporter) PMID:24194600
- Srpk1: (TS22, RNA in situ) PMID:14681479
- Srsf11: (TS28, knock-in reporter) PMID:24194600
- Ssbp1: (TS23, RNA in situ) PMID:21267068
- Ssbp2: (TS28, knock-in reporter) PMID:24194600
- Ssc5d: (TS28, RT-PCR) PMID:21217009
- Ssh3: (TS23, RNA in situ) PMID:21267068
- Sstr4: (TS28, knock-in reporter) PMID:24194600; (TS28, RT-PCR)
- St14: (TS28, RT-PCR) PMID:20152175
- St6gal1: (TS22, RNA in situ) PMID:14681479
- St6galnac4: (TS22, RNA in situ) PMID:14681479
- St8sia1 (ST8 alpha-N-acetyl-neuraminide alpha-2,8-sialyltransferase 1): (TS28, RT-PCR)
- Stambp: (TS28, knock-in reporter) PMID:24194600
- Stard10: (TS28, knock-in reporter) PMID:24194600
- Stat1: (TS28, RT-PCR)
- Stat3: (TS28, RT-PCR)
- Stat5a: (TS28, RT-PCR)
- Stat5b: (TS28, RT-PCR)
- Stat6: (TS23, RNA in situ) PMID:21267068
- Stc1: (TS23, immunohistochemistry) PMID:10810309
- Stil: (TS22, RNA in situ) PMID:14681479
- Stk25: (TS22, RNA in situ) PMID:14681479
- Stk26 (serine/threonine kinase 26): (TS22, RNA in situ) PMID:14681479
- Stk38: (TS28, knock-in reporter) PMID:24194600
- Stk40: (TS23, RNA in situ) PMID:21267068
- Stmn2: (TS23, RNA in situ) PMID:21267068
- Stmn3: (TS22, RNA in situ) PMID:14681479
- Stox2: (TS28, knock-in reporter) PMID:24194600
- Stra6l: (TS28, knock-in reporter) PMID:24194600
- Strn3: (TS28, knock-in reporter) PMID:24194600
- Strn4: (TS28, knock-in reporter) PMID:24194600
- Stx16: (TS28, knock-in reporter) PMID:24194600
- Stx19: (TS28, knock-in reporter) PMID:24194600
- Stx2: (TS28, knock-in reporter) PMID:24194600
- Stx3: (TS28, knock-in reporter) PMID:24194600
- Stxbp1: (TS28, knock-in reporter) PMID:24194600
- Stxbp2: (TS23, RNA in situ) PMID:21267068
- Stxbp6: (TS23, RNA in situ) PMID:21267068
- Sucla2 (succinate-Coenzyme A ligase, ADP-forming, beta subunit): (TS22, RNA in situ) PMID:14681479
- Suclg1: (TS22, RNA in situ) PMID:14681479
- Suclg2: (TS22, RNA in situ) PMID:14681479
- Sugt1: (TS28, knock-in reporter) PMID:24194600
- Sulf1: (TS22, RNA in situ) PMID:20503373
- Sulf2: (TS22, RNA in situ) PMID:20503373
- Sult2b1: (TS22, RNA in situ) PMID:14681479
- Sumo1: (TS28, knock-in reporter) PMID:24194600
- Sun2: (TS28, knock-in reporter) PMID:24194600
- Supt16: (TS22, RNA in situ) PMID:14681479
- Suv39h2: (TS22, RNA in situ) PMID:14681479
- Sv2a: (TS22, RNA in situ) PMID:14681479
- Sv2b: (TS23, RNA in situ) PMID:21267068; (TS22, RNA in situ) PMID:14681479
- Sv2c (synaptic vesicle glycoprotein 2c): (TS22, RNA in situ) PMID:14681479
- Svep1: (TS23, RNA in situ) PMID:21267068
- Svop (SV2 related protein): (TS22, RNA in situ) PMID:14681479
- Syncrip: (TS22, RNA in situ) PMID:14681479
- Synm: (TS21, immunohistochemistry) PMID:15265691; (TS28, knock-in reporter) PMID:24194600; 1 more
- Synrg: (TS28, knock-in reporter) PMID:24194600
- Syp: (TS23, immunohistochemistry) PMID:9303529; (TS28, immunohistochemistry) PMID:9303529; 3 more
- Syt1: (TS23, RNA in situ) PMID:21267068; (TS22, RNA in situ) PMID:14681479
- Syt10: (TS22, RNA in situ) PMID:14681479
- Syt11: (TS22, RNA in situ) PMID:14681479
- Syt13: (TS22, RNA in situ) PMID:14681479
- Syt4: (TS22, RNA in situ) PMID:14681479
- Syt7: (TS22, RNA in situ) PMID:14681479
- Tab2: (TS22, RNA in situ) PMID:14681479
- Tac2: (TS28, RT-PCR)
- Tacr1: (TS22, RNA in situ) PMID:14681479
- Tacr3: (TS28, RT-PCR)
- Tacstd2: (TS23, RNA in situ) PMID:21267068
- Tada1: (TS28, knock-in reporter) PMID:24194600
- Taf1d: (TS22, RNA in situ) PMID:14681479
- Tafazzin: (TS22, RNA in situ) PMID:14681479
- Tagln: (TS23, RNA in situ) PMID:21267068; (TS28, RT-PCR) PMID:28973166; 2 more
- Taldo1: (TS22, RNA in situ) PMID:14681479
- Tango2: (TS21, RNA in situ) PMID:8268909
- Tank: (TS28, RT-PCR)
- Tatdn2: (TS28, knock-in reporter) PMID:24194600
- Tbc1d8: (TS23, RNA in situ) PMID:21267068
- Tbck: (TS28, knock-in reporter) PMID:24194600
- Tbk1: (TS22, RNA in situ) PMID:14681479
- Tbr1: (TS22, RNA in situ) PMID:14681479
- Tbx4: (TS28, knock-in reporter) PMID:24194600
- Tbxa2r: (TS28, RT-PCR)
- Tcaim (T cell activation inhibitor, mitochondrial): (TS28, knock-in reporter) PMID:24194600
- Tcf12: (TS22, RNA in situ) PMID:14681479
- Tcf21: (TS19, RNA in situ) PMID:9545521; (TS23, RNA in situ) PMID:21267068; 2 more
- Tcf4: (TS22, RNA in situ) PMID:14681479
- Tcf7: (TS22, RNA in situ) PMID:14681479
- Tcf7l1: (TS22, RNA in situ) PMID:14681479
- Tcf7l2: (TS22, RNA in situ) PMID:17953485; (TS22, RNA in situ) PMID:14681479
- Tenm1: (TS22, RNA in situ) PMID:14681479
- Tenm2: (TS22, RNA in situ) PMID:14681479; (TS22, RNA in situ) PMID:17953485
- Tenm3: (TS22, RNA in situ) PMID:14681479
- Tent4a: (TS28, knock-in reporter) PMID:24194600
- Tes: (TS23, RNA in situ) PMID:21267068
- Tesk2: (TS23, RNA in situ) PMID:21267068
- Tex2: (TS28, knock-in reporter) PMID:24194600
- Tfb2m: (TS28, RT-PCR)
- Tfec: (TS28, knock-in reporter) PMID:24194600
- Tgfa: (TS28, RT-PCR)
- Tgfb1: (TS25, immunohistochemistry) PMID:1955457
- Tgfb2: (TS25, immunohistochemistry) PMID:1955457
- Tgfb3: (TS25, immunohistochemistry) PMID:1955457
- Tgfbi: (TS23, RNA in situ) PMID:12963107
- Tgfbr1: (TS22, RNA in situ) PMID:14681479
- Tgif1: (TS23, RNA in situ) PMID:21267068
- Tgif2 (TGFB-induced factor homeobox 2): (TS23, RNA in situ) PMID:21267068; (TS22, RNA in situ) PMID:14681479
- Tgm3: (TS28, RT-PCR) PMID:15740639; (TS28, knock-in reporter) PMID:24194600
- Th: (TS23, RNA in situ) PMID:21267068; (TS22, RNA in situ) PMID:14681479
- Thbd: (TS28, knock-in reporter) PMID:24194600
- Thbs1: (TS28, knock-in reporter) PMID:24194600
- Thbs4: (TS23, RNA in situ) PMID:21267068
- Thpo: (TS28, knock-in reporter) PMID:24194600
- Thra (thyroid hormone receptor alpha): (TS22, RNA in situ) PMID:14681479; (TS28, knock-in reporter) PMID:24194600
- Thrsp: (TS22, RNA in situ) PMID:14681479
- Thsd1: (TS28, knock-in reporter) PMID:24194600
- Timm22: (TS28, knock-in reporter) PMID:24194600
- Timp3: (TS28, knock-in reporter) PMID:24194600
- Tiprl: (TS28, knock-in reporter) PMID:24194600
- Tjp1: (TS22, immunohistochemistry) PMID:16538658; (TS28, RT-PCR)
- Tk1: (TS22, RNA in situ) PMID:14681479
- Tkt: (TS22, RNA in situ) PMID:14681479; (TS28, RT-PCR)
- Tle1: (TS22, RNA in situ) PMID:14681479
- Tle3: (TS24, RNA in situ) PMID:8989517; (TS22, RNA in situ) PMID:14681479
- Tlk1 (tousled-like kinase 1): (TS28, knock-in reporter) PMID:24194600
- Tm4sf4: (TS28, knock-in reporter) PMID:24194600
- Tmco6: (TS28, knock-in reporter) PMID:24194600
- Tmed10: (TS28, knock-in reporter) PMID:24194600
- Tmeff1: (TS22, RNA in situ) PMID:14681479
- Tmem106b: (TS28, knock-in reporter) PMID:24194600
- Tmem119: (TS28, knock-in reporter) PMID:24194600
- Tmem129: (TS28, knock-in reporter) PMID:24194600
- Tmem132a: (TS23, RNA in situ) PMID:21267068
- Tmem161b: (TS28, knock-in reporter) PMID:24194600
- Tmem174: (TS28, knock-in reporter) PMID:24194600
- Tmem176b: (TS22, RNA in situ) PMID:14681479
- Tmem181a: (TS28, knock-in reporter) PMID:24194600
- Tmem184b: (TS28, knock-in reporter) PMID:24194600
- Tmem222: (TS28, knock-in reporter) PMID:24194600
- Tmem248: (TS28, knock-in reporter) PMID:24194600
- Tmem254: (TS23, RNA in situ) PMID:21267068
- Tmem256: (TS28, knock-in reporter) PMID:24194600
- Tmem51: (TS28, knock-in reporter) PMID:24194600
- Tmem79: (TS28, knock-in reporter) PMID:24194600
- Tmod2: (TS28, knock-in reporter) PMID:24194600
- Tmod3: (TS22, RNA in situ) PMID:14681479
- Tmpo: (TS28, RT-PCR); (TS22, RNA in situ) PMID:14681479
- Tmprss2: (TS28, RT-PCR) PMID:20152175
- Tmprss4: (TS23, RNA in situ) PMID:21267068
- Tmtc2: (TS23, RNA in situ) PMID:21267068
- Tmtc3: (TS23, RNA in situ) PMID:21267068
- Tmub2: (TS28, knock-in reporter) PMID:24194600
- Tmx2: (TS28, knock-in reporter) PMID:24194600
- Tnc: (TS25, immunohistochemistry) PMID:8601035; (TS25, northern) PMID:1717349; 3 more
- Tnf: (TS28, RT-PCR)
- Tnfrsf18: (TS28, knock-in reporter) PMID:24194600
- Tnfrsf1a: (TS28, knock-in reporter) PMID:24194600
- Tnfrsf8 (tumor necrosis factor receptor superfamily, member 8): (TS28, RT-PCR)
- Tnfsf10: (TS28, knock-in reporter) PMID:24194600
- Tnk1: (TS28, knock-in reporter) PMID:24194600
- Tnks2 (tankyrase, TRF1-interacting ankyrin-related ADP-ribose polymerase 2): (TS28, knock-in reporter) PMID:24194600
- Tnnc1: (TS23, RNA in situ) PMID:21267068
- Tnni1: (TS23, RNA in situ) PMID:21267068
- Tnni3: (TS22, RNA in situ) PMID:14681479
- Tnpo2 (transportin 2 (importin 3, karyopherin beta 2b)): (TS28, knock-in reporter) PMID:24194600
- Tnrc6a: (TS22, RNA in situ) PMID:14681479
- Tnxb: (TS28, knock-in reporter) PMID:24194600
- Toe1: (TS28, knock-in reporter) PMID:24194600
- Tomm6: (TS28, knock-in reporter) PMID:24194600
- Tomm70a: (TS22, RNA in situ) PMID:14681479
- Top2a: (TS22, RNA in situ) PMID:14681479
- Top3a: (TS28, knock-in reporter) PMID:24194600
- Toporsl: (TS28, knock-in reporter) PMID:24194600
- Tor1aip1: (TS28, knock-in reporter) PMID:24194600
- Tox: (TS28, knock-in reporter) PMID:24194600
- Tox4: (TS28, knock-in reporter) PMID:24194600
- Tpcn1: (TS28, knock-in reporter) PMID:24194600; (TS28, RT-PCR) PMID:19557428
- Tpcn2: (TS28, RT-PCR) PMID:19557428
- Tpi1: (TS22, RNA in situ) PMID:14681479
- Tppp: (TS28, knock-in reporter) PMID:24194600
- Tprg1: (TS28, RT-PCR) PMID:18256694
- Tprg1l: (TS28, RT-PCR) PMID:18256694
- Tpsab1: (TS28, RT-PCR)
- Trac: (TS28, RT-PCR)
- Traf4: (TS22, RNA in situ) PMID:14681479
- Trappc2: (TS28, knock-in reporter) PMID:24194600
- Trbv14: (TS28, RT-PCR)
- Trhr: (TS22, RNA in situ) PMID:14681479
- Trib1: (TS28, knock-in reporter) PMID:24194600
- Trim25: (TS22, RNA in situ) PMID:14681479
- Trim39: (TS28, knock-in reporter) PMID:24194600
- Trim59: (TS28, knock-in reporter) PMID:24194600
- Trim9: (TS22, RNA in situ) PMID:14681479; (TS22, RNA in situ) PMID:17953485
- Trip13: (TS28, knock-in reporter) PMID:24194600
- Trip6: (TS24, RNA in situ) PMID:10826496
- Trit1: (TS22, RNA in situ) PMID:14681479
- Trmt1l (tRNA methyltransferase 1 like): (TS24, knock-in reporter) PMID:17198746
- Trp53: (TS28, knock-in reporter) PMID:24194600; (TS28, RT-PCR)
- Trp53bp2: (TS22, RNA in situ) PMID:14681479
- Trp53inp1: (TS22, RNA in situ) PMID:14681479
- Trp63: (TS23, RNA in situ) PMID:21267068; (TS28, RT-PCR) PMID:18256694
- Trpc6: (TS28, knock-in reporter) PMID:24194600
- Trpm7: (TS28, knock-in reporter) PMID:24194600
- Trpv1: (TS28, immunohistochemistry) PMID:16142452; (TS27, immunohistochemistry) PMID:16142452
- Tsc22d1: (TS21, RNA in situ) PMID:10473130; (TS22, RNA in situ) PMID:14681479
- Tsg101 (tumor susceptibility gene 101): (TS28, RT-PCR)
- Tspan11 (tetraspanin 11): (TS28, knock-in reporter) PMID:24194600
- Tspan18: (TS28, knock-in reporter) PMID:24194600
- Tspan9: (TS23, RNA in situ) PMID:21267068
- Tst: (TS22, RNA in situ) PMID:14681479; (TS28, knock-in reporter) PMID:24194600
- Tubb2a: (TS28, RT-PCR)
- Tubb3: (TS28, western) PMID:28973166
- Tubb4a (tubulin, beta 4A class IVA): (TS28, RT-PCR)
- Tubb5: (TS28, RT-PCR)
- Tulp3: (TS28, knock-in reporter) PMID:24194600
- Twf1: (TS22, RNA in situ) PMID:14681479
- Twist2: (TS28, knock-in reporter) PMID:24194600
- Txnip: (TS28, knock-in reporter) PMID:24194600; (TS22, RNA in situ) PMID:14681479
- Tyms: (TS22, RNA in situ) PMID:14681479
- Tyro3: (TS28, RNase protection) PMID:7857657
- Tyw1 (tRNA-yW synthesizing protein 1 homolog (S. cerevisiae)): (TS28, knock-in reporter) PMID:24194600
- U2af2: (TS23, RNA in situ) PMID:21267068
- Ube2a: (TS28, knock-in reporter) PMID:24194600
- Ube2b: (TS28, knock-in reporter) PMID:24194600
- Ube2g1 (ubiquitin-conjugating enzyme E2G 1): (TS28, knock-in reporter) PMID:24194600
- Ube2h: (TS28, RT-PCR)
- Ube2j1: (TS28, knock-in reporter) PMID:24194600
- Ube2k: (TS22, RNA in situ) PMID:14681479
- Ube2m (ubiquitin-conjugating enzyme E2M): (TS28, knock-in reporter) PMID:24194600
- Ube2o (ubiquitin-conjugating enzyme E2O): (TS28, knock-in reporter) PMID:24194600
- Ube3b (ubiquitin protein ligase E3B): (TS22, RNA in situ) PMID:14681479
- Ube3c: (TS22, RNA in situ) PMID:14681479; (TS28, knock-in reporter) PMID:24194600
- Ube4b: (TS22, RNA in situ) PMID:14681479
- Ubr2: (TS28, knock-in reporter) PMID:24194600
- Ubr4: (TS22, RNA in situ) PMID:14681479
- Ubxn2a: (TS28, knock-in reporter) PMID:24194600
- Ubxn7: (TS28, knock-in reporter) PMID:24194600
- Uchl1: (TS28, knock-in reporter) PMID:24194600; (TS22, RNA in situ) PMID:14681479; 3 more
- Ugp2: (TS22, RNA in situ) PMID:14681479
- Ugt1a6a: (TS22, RNA in situ) PMID:14681479
- Ugt1a6b: (TS23, RNA in situ) PMID:21267068; (TS22, RNA in situ) PMID:14681479
- Ugt2b34: (TS22, RNA in situ) PMID:14681479
- Unc119 (unc-119 lipid binding chaperone): (TS28, knock-in reporter) PMID:24194600
- Unc119b: (TS28, knock-in reporter) PMID:24194600
- Unc13b: (TS28, knock-in reporter) PMID:24194600
- Uox: (TS22, RNA in situ) PMID:14681479
- Upk3a: (TS23, RNA in situ) PMID:21267068
- Uqcrb: (TS22, RNA in situ) PMID:14681479
- Uqcrc1 (ubiquinol-cytochrome c reductase core protein 1): (TS22, RNA in situ) PMID:14681479
- Uqcrh: (TS22, RNA in situ) PMID:14681479
- Usp10: (TS28, RT-PCR)
- Usp14: (TS28, knock-in reporter) PMID:24194600
- Usp2: (TS28, knock-in reporter) PMID:24194600
- Usp22: (TS28, knock-in reporter) PMID:24194600
- Usp28: (TS23, RNA in situ) PMID:21267068
- Usp3: (TS28, knock-in reporter) PMID:24194600
- Usp38: (TS28, knock-in reporter) PMID:24194600
- Utrn: (TS28, RT-PCR)
- Vamp8: (TS28, knock-in reporter) PMID:24194600
- Vangl2: (TS24, immunohistochemistry) PMID:16962386
- Vars2: (TS22, RNA in situ) PMID:14681479
- Vcl: (TS28, RT-PCR)
- Vdac2: (TS22, RNA in situ) PMID:14681479
- Vegfa: (TS28, RT-PCR)
- Vegfb: (TS28, knock-in reporter) PMID:24194600; (TS28, RT-PCR)
- Vezt: (TS28, knock-in reporter) PMID:24194600
- Vim: (TS22, RNA in situ) PMID:14681479
- Vip: (TS22, immunohistochemistry) PMID:9303529; (TS28, RT-PCR) PMID:28973166; 3 more
- Vopp1: (TS28, knock-in reporter) PMID:24194600
- Vps35: (TS28, RT-PCR)
- Vps39: (TS28, knock-in reporter) PMID:24194600
- Vps4a: (TS28, knock-in reporter) PMID:24194600
- Vps9d1 (VPS9 domain containing 1): (TS28, knock-in reporter) PMID:24194600
- Vsnl1 (visinin-like 1): (TS23, immunohistochemistry) PMID:22138150
- Vti1a: (TS28, knock-in reporter) PMID:24194600
- Wars2: (TS22, RNA in situ) PMID:14681479
- Wbp1l: (TS28, knock-in reporter) PMID:24194600
- Wdr12 (WD repeat domain 12): (TS28, knock-in reporter) PMID:24194600
- Wdr24: (TS28, knock-in reporter) PMID:24194600
- Whamm: (TS28, knock-in reporter) PMID:24194600
- Wif1: (TS22, RNA in situ) PMID:14681479
- Wls (wntless WNT ligand secretion mediator): (TS21, RNA in situ) PMID:20549736; (TS21, immunohistochemistry) PMID:20549736; 2 more
- Wnk1 (WNK lysine deficient protein kinase 1): (TS22, RNA in situ) PMID:14681479
- Wnt1: (TS22, RNA in situ) PMID:17953485; (TS22, RNA in situ) PMID:14681479; 1 more
- Wnt10a: (TS27, immunohistochemistry) PMID:25795715; (TS26, immunohistochemistry) PMID:25795715; 4 more
- Wnt11: (TS28, RT-PCR); (TS20, RNA in situ) PMID:11429295; 1 more
- Wnt2: (TS19, RNA in situ) PMID:9916808
- Wnt2b: (TS28, knock-in reporter) PMID:24194600
- Wnt3a: (TS28, RT-PCR)
- Wnt4: (TS22, RNA in situ) PMID:11429295; (TS22, RNA in situ) PMID:14681479; 1 more
- Wnt5a: (TS28, RT-PCR)
- Wnt5b: (TS22, RNA in situ) PMID:14681479; (TS22, RNA in situ) PMID:11429295; 1 more
- Wnt6: (TS22, RNA in situ) PMID:14681479; (TS22, RNA in situ) PMID:29031500; 1 more
- Wnt8a: (TS22, RNA in situ) PMID:14681479
- Wtip: (TS28, knock-in reporter) PMID:24194600
- Xiap: (TS28, RT-PCR)
- Xpnpep3: (TS28, knock-in reporter) PMID:24194600
- Xpo1: (TS22, RNA in situ) PMID:14681479
- Xrcc1: (TS28, RT-PCR)
- Xylt2: (TS22, RNA in situ) PMID:14681479
- Yars1: (TS22, RNA in situ) PMID:14681479
- Ylpm1: (TS28, knock-in reporter) PMID:24194600
- Ypel3: (TS28, knock-in reporter) PMID:24194600
- Ywhae: (TS22, RNA in situ) PMID:14681479
- Ywhag: (TS22, RNA in situ) PMID:14681479
- Ywhah: (TS22, RNA in situ) PMID:14681479; (TS28, RT-PCR)
- Ywhaq: (TS28, RT-PCR)
- Ywhaz: (TS28, RT-PCR)
- Zbed4: (TS28, knock-in reporter) PMID:24194600
- Zbtb43: (TS28, knock-in reporter) PMID:24194600
- Zbtb5: (TS28, knock-in reporter) PMID:24194600
- Zbtb7b: (TS23, RNA in situ) PMID:21267068
- Zbtb7c: (TS23, RNA in situ) PMID:21267068
- Zcchc12: (TS23, RNA in situ) PMID:21267068
- Zeb2 (zinc finger E-box binding homeobox 2): (TS22, RNA in situ) PMID:14681479
- Zfand5: (TS22, RNA in situ) PMID:14681479
- Zfp106: (TS24, RNA in situ) PMID:15656981; (TS28, northern) PMID:27418600
- Zfp111: (TS28, knock-in reporter) PMID:24194600
- Zfp148: (TS28, knock-in reporter) PMID:24194600
- Zfp184: (TS23, RNA in situ) PMID:21267068
- Zfp207: (TS28, knock-in reporter) PMID:24194600
- Zfp24: (TS17, RNA in situ) PMID:18096443
- Zfp346: (TS28, knock-in reporter) PMID:24194600
- Zfp354a: (TS28, RT-PCR)
- Zfp36: (TS28, RT-PCR)
- Zfp36l1: (TS28, RT-PCR)
- Zfp420: (TS28, knock-in reporter) PMID:24194600
- Zfp503: (TS22, RNA in situ) PMID:14681479
- Zfp516: (TS22, RNA in situ) PMID:14681479
- Zfp536: (TS23, RNA in situ) PMID:21267068
- Zfp60 (zinc finger protein 60): (TS28, knock-in reporter) PMID:24194600
- Zfp609: (TS28, knock-in reporter) PMID:24194600
- Zfp703: (TS23, RNA in situ) PMID:21267068
- Zfp750 (zinc finger protein 750): (TS23, RNA in situ) PMID:21267068
- Zfp788: (TS22, RNA in situ) PMID:14681479
- Zfp871: (TS28, knock-in reporter) PMID:24194600
- Zfp961: (TS28, knock-in reporter) PMID:24194600
- Zfyve21: (TS28, knock-in reporter) PMID:24194600
- Zhx3: (TS28, knock-in reporter) PMID:24194600
- Zmiz2: (TS23, RNA in situ) PMID:21267068; (TS28, knock-in reporter) PMID:24194600
- Zscan26: (TS23, RNA in situ) PMID:21267068
- Zwilch (zwilch kinetochore protein): (TS28, knock-in reporter) PMID:24194600
- Zzef1 (zinc finger, ZZ-type with EF hand domain 1): (TS28, knock-in reporter) PMID:24194600

Further genes annotated to more specific terms (126):
- Aimp1 (aminoacyl tRNA synthetase complex-interacting multifunctional protein 1)
- Ceacam1 (CEA cell adhesion molecule 1)
- F3 (coagulation factor III, tissue factor)
- Dnajc6 (DnaJ heat shock protein family (Hsp40) member C6)
- Tmprss11d (transmembrane protease, serine 11d)
- Abcc6 (ATP-binding cassette, sub-family C member 6)
- Ano3 (anoctamin 3)
- Exo1 (exonuclease 1)
- M6pr (mannose-6-phosphate receptor, cation dependent)
- Spp1 (secreted phosphoprotein 1)
- Fat2 (FAT atypical cadherin 2)
- Lrrc7 (leucine rich repeat containing 7)
- Ep300 (E1A binding protein p300)
- Gba1 (glucosylceramidase beta 1)
- Efemp2 (epidermal growth factor-containing fibulin-like extracellular matrix protein 2)
- Kdf1 (keratinocyte differentiation factor 1)
- Zeb1 (zinc finger E-box binding homeobox 1)
- 2900026A02Rik (RIKEN cDNA 2900026A02 gene)
- Gsdma3 (gasdermin A3)
- Grb7 (growth factor receptor bound protein 7)
- Rnaseh2a (ribonuclease H2, large subunit)
- Klk8 (kallikrein related-peptidase 8)
- Eln (elastin)
- Cxadr (coxsackie virus and adenovirus receptor)
- Osr2 (odd-skipped related 2)
- Acvr2b (activin receptor IIB)
- Prom2 (prominin 2)
- Stra6 (stimulated by retinoic acid gene 6)
- Hoxc5 (homeobox C5)
- Sall1 (spalt like transcription factor 1)
- Adh7 (alcohol dehydrogenase 7 (class IV), mu or sigma polypeptide)
- Cadm1 (cell adhesion molecule 1)
- Fdft1 (farnesyl diphosphate farnesyl transferase 1)
- Vill (villin-like)
- Kif3b (kinesin family member 3B)
- Ltf (lactotransferrin)
- Mks1 (MKS transition zone complex subunit 1)
- Rab38 (RAB38, member RAS oncogene family)
- Mst1 (macrophage stimulating 1 (hepatocyte growth factor-like))
- Zdhhc13 (zinc finger, DHHC domain containing 13)
- Tmbim1 (transmembrane BAX inhibitor motif containing 1)
- Trim29 (tripartite motif-containing 29)
- Tagln2 (transgelin 2)
- Mapk13 (mitogen-activated protein kinase 13)
- Pdcd4 (programmed cell death 4)
- Htra1 (HtrA serine peptidase 1)
- Zfp219 (zinc finger protein 219)
- Grm7 (glutamate receptor, metabotropic 7)
- F11r (F11 receptor)
- Esrp2 (epithelial splicing regulatory protein 2)
- Emp2 (epithelial membrane protein 2)
- Krt6a (keratin 6A)
- Rian (RNA imprinted and accumulated in nucleus)
- Ndufaf4 (NADH:ubiquinone oxidoreductase complex assembly factor 4)
- Foxn4 (forkhead box N4)
- Inava (innate immunity activator)
- Tpd52 (tumor protein D52)
- Tacc1 (transforming, acidic coiled-coil containing protein 1)
- Ctsc (cathepsin C)
- Igsf9 (immunoglobulin superfamily, member 9)
- Cd2ap (CD2-associated protein)
- Nkx6-1 (NK6 homeobox 1)
- Dtna (dystrobrevin alpha)
- Ano9 (anoctamin 9)
- Prdm1 (PR domain containing 1, with ZNF domain)
- Amer1 (APC membrane recruitment 1)
- Pde11a (phosphodiesterase 11A)
- Rnaseh2b (ribonuclease H2, subunit B)
- Mpzl2 (myelin protein zero-like 2)
- Dsg2 (desmoglein 2)
- Gsdma2 (gasdermin A2)
- Crebbp (CREB binding protein)
- Ppard (peroxisome proliferator activator receptor delta)
- Psca (prostate stem cell antigen)
- Fosl2 (fos-like antigen 2)
- Ccn2 (cellular communication network factor 2)
- Hs6st2 (heparan sulfate 6-O-sulfotransferase 2)
- Itln1 (intelectin 1 (galactofuranose binding))
- Snrk (SNF related kinase)
- Ptpn3 (protein tyrosine phosphatase, non-receptor type 3)
- Dmd (dystrophin, muscular dystrophy)
- Igsf8 (immunoglobulin superfamily, member 8)
- Limk2 (LIM domain kinase 2)
- Cldn11 (claudin 11)
- Bmp7 (bone morphogenetic protein 7)
- Ano6 (anoctamin 6)
- Cldn10 (claudin 10)
- Gjb2 (gap junction protein, beta 2)
- Bcl11b (B cell leukemia/lymphoma 11B)
- Rab25 (RAB25, member RAS oncogene family)
- Hopx (HOP homeobox)
- Inhba (inhibin beta-A)
- Ikzf2 (IKAROS family zinc finger 2)
- Hdac8 (histone deacetylase 8)
- Sfi1 (Sfi1 homolog, spindle assembly associated (yeast))
- Sfpq (splicing factor proline/glutamine rich (polypyrimidine tract binding protein associated))
- Maml1 (mastermind like transcriptional coactivator 1)
- Notum (notum palmitoleoyl-protein carboxylesterase)
- Megf9 (multiple EGF-like-domains 9)
- Ackr4 (atypical chemokine receptor 4)
- B4galt5 (UDP-Gal:betaGlcNAc beta 1,4-galactosyltransferase, polypeptide 5)
- Sdc1 (syndecan 1)
- Rnaseh2c (ribonuclease H2, subunit C)
- Sprr1a (small proline-rich protein 1A)
- Stk11 (serine/threonine kinase 11)
- Smad1 (SMAD family member 1)
- Trim2 (tripartite motif-containing 2)
- Atoh8 (atonal bHLH transcription factor 8)
- Nell2 (NEL-like 2)
- Lgals7 (lectin, galactose binding, soluble 7)
- Gsdma (gasdermin A)
- Pglyrp3 (peptidoglycan recognition protein 3)
- Crnn (cornulin)
- Popdc2 (popeye domain containing 2)
- Cotl1 (coactosin like F-actin binding protein 1)
- Inhbb (inhibin beta-B)
- Serpinb6c (serine (or cysteine) peptidase inhibitor, clade B, member 6c)
- Kctd1 (potassium channel tetramerisation domain containing 1)
- Trim37 (tripartite motif-containing 37)
- Firre (functional intergenic repeating RNA element)
- Ptpn13 (protein tyrosine phosphatase, non-receptor type 13)
- Selenbp2 (selenium binding protein 2)
- Osr1 (odd-skipped related transcription factor 1)
- Pten (phosphatase and tensin homolog)
- Tead3 (TEA domain family member 3)
- Cxcr2 (C-X-C motif chemokine receptor 2)

Structure: esophagus
Identifier: EMAPA:16833
Parent terms: part of gut; part of foregut
Child terms with annotated genes: esophagus mesenchyme (45); esophagus epithelium (212); esophagus mesentery (8); esophagus vascular element (1); esophagus lumen (4); esophagus mucosa (217); esophagus muscularis (24); esophagus wall (3)
